TMEM199-CDG
Homo sapiens, GenCC gene-disease validity submissions

Identifier: MONDO:0014790

Genes (1):
- VMA12 (vacuolar ATPase assembly factor VMA12): moderate (autosomal recessive, Ambry Genetics); strong (autosomal recessive, Labcorp Genetics (formerly Invitae)) PMID:26833330 PMID:29321044; supportive (autosomal recessive, Orphanet) PMID:26833330; strong (autosomal recessive, PanelApp Australia) PMID:26833330 PMID:29321044; 1 more
